# mRNA branch site recognition

Organism: Drosophila melanogaster
Source: Gene Ontology annotations
Aspect: biological process
Evidence codes: IEA electronic annotation

Recognition of the pre-mRNA branch site sequence by components of the assembling spliceosome.

Genes annotated directly: involved in, IEA (7):
- snRNA:U12 (small nuclear RNA U12)
- snRNA:U2:14B (small nuclear RNA U2 at 14B)
- snRNA:U2:34ABa (small nuclear RNA U2 at 34AB a)
- snRNA:U2:38ABb (small nuclear RNA U2 at 38AB b)
- snRNA:U2:34ABc (small nuclear RNA U2 at 34AB c)
- snRNA:U2:38ABa (small nuclear RNA U2 at 38AB a)
- snRNA:U2:34ABb (small nuclear RNA U2 at 34AB b)

Identifier: GO:0000348
Synonyms: nuclear mRNA branch site recognition
Parent terms: is a protein-RNA complex assembly; part of spliceosomal complex assembly
